retinitis pigmentosa 86
Homo sapiens, Alliance of Genome Resources disease annotations

A retinitis pigmentosa characterized by night blindness followed by progressive narrowing of visual fields and decline in visual acuity that has material basis in mutation in the KIAA1549 gene on chromosome 7q34.

Identifier: DOID:0112143
Synonyms: RP86
Parent terms: is a autosomal genetic disease; is a retinitis pigmentosa
Evidence codes: IAGP association of genotype and phenotype

Associated genes (1):
- KIAA1549 (KIAA1549): implicated, IAGP
